Organism: Homo sapiens
Source: Harmonizome dataset HMDB Metabolites of Enzymes
Set type: metabolite
Association: protein-metabolite associations by manual literature curation
Measurement: association by literature curation

Genes (120):
- VAV1 (vav guanine nucleotide exchange factor 1)
- PRKD1 (protein kinase D1)
- DGKG (diacylglycerol kinase gamma)
- DGKZ (diacylglycerol kinase zeta)
- PRKCH (protein kinase C eta)
- DEF8 (differentially expressed in FDCP 8 homolog)
- TRPC3 (transient receptor potential cation channel subfamily C member 3)
- PRKD3 (protein kinase D3)
- PLCE1 (phospholipase C epsilon 1)
- CDC42BPA (CDC42 binding protein kinase alpha)
- RASGRP2 (RAS guanyl releasing protein 2)
- PLCB1 (phospholipase C beta 1)
- DGKE (diacylglycerol kinase epsilon)
- RACGAP1 (Rac GTPase activating protein 1)
- PCYT1A (phosphate cytidylyltransferase 1A, choline)
- PLEKHM1P1 (pleckstrin homology and RUN domain containing M1 pseudogene 1)
- CHPT1 (choline phosphotransferase 1)
- PLCH1 (phospholipase C eta 1)
- TRPC6 (transient receptor potential cation channel subfamily C member 6)
- DGKA (diacylglycerol kinase alpha)
- SNTG1 (syntrophin gamma 1)
- SGMS1 (sphingomyelin synthase 1)
- CDS2 (CDP-diacylglycerol synthase 2)
- LIPE (lipase E, hormone sensitive type)
- PLCH2 (phospholipase C eta 2)
- PLPP2 (phospholipid phosphatase 2)
- RASSF5 (Ras association domain family member 5)
- PLCB2 (phospholipase C beta 2)
- PLCD3 (phospholipase C delta 3)
- DGKI (diacylglycerol kinase iota)
- CIT (citron rho-interacting serine/threonine kinase)
- DAGLA (diacylglycerol lipase alpha)
- GAL3ST1 (galactose-3-O-sulfotransferase 1)
- UNC13B (unc-13 homolog B)
- RASGRP3 (RAS guanyl releasing protein 3)
- KSR2 (kinase suppressor of ras 2)
- KSR1 (kinase suppressor of ras 1)
- PLPP1 (phospholipid phosphatase 1)
- ARAF (A-Raf proto-oncogene, serine/threonine kinase)
- DGKK (diacylglycerol kinase kappa)
- CDC42BPB (CDC42 binding protein kinase beta)
- PLEKHM1 (pleckstrin homology and RUN domain containing M1)
- PLPP3 (phospholipid phosphatase 3)
- PRKCG (protein kinase C gamma)
- PNLIPRP3 (pancreatic lipase related protein 3)
- RASGRP4 (RAS guanyl releasing protein 4)
- CHN1 (chimerin 1)
- UNC13C (unc-13 homolog C)
- AGK (acylglycerol kinase)
- DGKQ (diacylglycerol kinase theta)
- GMIP (GEM interacting protein)
- PLEKHM3 (pleckstrin homology domain containing M3)
- PRKCZ (protein kinase C zeta)
- PNLIP (pancreatic lipase)
- PRKCA (protein kinase C alpha)
- CEL (carboxyl ester lipase)
- PITPNM1 (phosphatidylinositol transfer protein membrane associated 1)
- RASGRP1 (RAS guanyl releasing protein 1)
- PRKCB (protein kinase C beta)
- DGKH (diacylglycerol kinase eta)
- DGAT2 (diacylglycerol O-acyltransferase 2)
- VAV3 (vav guanine nucleotide exchange factor 3)
- TNS2 (tensin 2)
- AWAT2 (acyl-CoA wax alcohol acyltransferase 2)
- PLCG2 (phospholipase C gamma 2)
- PNLIPRP2 (pancreatic lipase related protein 2 (gene/pseudogene))
- ARHGEF2 (Rho/Rac guanine nucleotide exchange factor 2)
- PLCG1 (phospholipase C gamma 1)
- UNC13A (unc-13 homolog A)
- PRKCD (protein kinase C delta)
- CDIPT (CDP-diacylglycerol--inositol 3-phosphatidyltransferase)
- DGAT1 (diacylglycerol O-acyltransferase 1)
- PLCB3 (phospholipase C beta 3)
- PRKCQ (protein kinase C theta)
- MYO9A (myosin IXA)
- PLCD1 (phospholipase C delta 1)
- ARHGAP45 (Rho GTPase activating protein 45)
- ROCK1 (Rho associated coiled-coil containing protein kinase 1)
- LPL (lipoprotein lipase)
- LIPC (lipase C, hepatic type)
- STAC2 (SH3 and cysteine rich domain 2)
- MYO9B (myosin IXB)
- PDZD8 (PDZ domain containing 8)
- PNPLA2 (patatin like domain 2, triacylglycerol lipase)
- STAC (SH3 and cysteine rich domain)
- CHN2 (chimerin 2)
- RAPGEF2 (Rap guanine nucleotide exchange factor 2)
- AKAP13 (A-kinase anchoring protein 13)
- TRPC7 (transient receptor potential cation channel subfamily C member 7)
- PRKCI (protein kinase C iota)
- RAF1 (Raf-1 proto-oncogene, serine/threonine kinase)
- ARHGAP29 (Rho GTPase activating protein 29)
- STAC3 (SH3 and cysteine rich domain 3)
- ARHGEF28 (Rho guanine nucleotide exchange factor 28)
- PRKCE (protein kinase C epsilon)
- MOGAT1 (monoacylglycerol O-acyltransferase 1)
- DGKD (diacylglycerol kinase delta)
- PRKD2 (protein kinase D2)
- BRAF (B-Raf proto-oncogene, serine/threonine kinase)
- CDS1 (CDP-diacylglycerol synthase 1)
- DGKB (diacylglycerol kinase beta)
- PLCD4 (phospholipase C delta 4)
- LIPG (lipase G, endothelial type)
- DAGLB (diacylglycerol lipase beta)
- PNPLA3 (patatin like domain 3, 1-acylglycerol-3-phosphate O-acyltransferase)
- PNLIPRP1 (pancreatic lipase related protein 1)
- RASSF1 (Ras association domain family member 1)
- MOGAT2 (monoacylglycerol O-acyltransferase 2)
- PLCB4 (phospholipase C beta 4)
- ROCK2 (Rho associated coiled-coil containing protein kinase 2)
- CDC42BPG (CDC42 binding protein kinase gamma)
- PLCZ1 (phospholipase C zeta 1)
- VAV2 (vav guanine nucleotide exchange factor 2)
- PGS1 (phosphatidylglycerophosphate synthase 1)
- AWAT1 (acyl-CoA wax alcohol acyltransferase 1)
- PNPLA4 (patatin like domain 4, phospholipase and triacylglycerol lipase)
- SGMS2 (sphingomyelin synthase 2)
- LIPF (lipase F, gastric type)
- DGAT2L6 (diacylglycerol O-acyltransferase 2 like 6)
- MOGAT3 (monoacylglycerol O-acyltransferase 3)

Gene list: DG(18:4(6Z,9Z,12Z,15Z)/22:6(4Z,7Z,10Z,13Z,16Z,19Z)/0:0)
Link: http://www.hmdb.ca/metabolites/HMDB07353
